Disease: nephrotic syndrome type 1
Species: Homo sapiens
Database: Alliance of Genome Resources disease annotations
Description: A familial nephrotic syndrome characterized by prenatal onset of massive proteinuria followed by steroid resistant renal disease that has material basis in homozygous or compound heterozygous mutation in the NPHS1 gene on chromosome 19q13.
Identifier: DOID:0080390
Synonyms: congenital nephrosis 1, Finnish type; Congenital nephrotic syndrome 1; Congenital nephrotic syndrome, Finnish type; Finnish congenital nephrosis; Finnish congenital nephrotic syndrome; idiopathic nephrotic syndrome
Parent terms: is a autosomal recessive disease; is a familial nephrotic syndrome
Evidence codes: IAGP association of genotype and phenotype; IEA electronic annotation; IEP expression pattern

Associated genes (2):
- NPHS1 (NPHS1 adhesion molecule, nephrin): implicated via orthology, IEA based on hbs (Dme), nphs1 (Dre), sns (Dme) | implicated, IAGP
- CCL11 (C-C motif chemokine ligand 11): marker, IEP PMID:9892814
